Compound: BALSALAZIDE DISODIUM
Species: Homo sapiens
Database: DGIdb

Targets (4):
- PTGS2 (prostaglandin-endoperoxide synthase 2): inhibitor; ChEMBL
- ALOX5 (arachidonate 5-lipoxygenase): inhibitor; ChEMBL
- PTGS1 (prostaglandin-endoperoxide synthase 1): inhibitor; ChEMBL
- PPARG (peroxisome proliferator activated receptor gamma): agonist; ChEMBL
